# AADN04024329.1

Organism: Gallus gallus
Source: miEAA, miRBase Chromosomes mature

microRNAs (2):
- gga-miR-6579-5p
- gga-miR-6579-3p
